junctional sarcoplasmic reticulum membrane
Homo sapiens, Harmonizome dataset COMPARTMENTS Curated Protein Localization Evidence Scores

The part of the sarcoplasmic reticulum membrane that contains calcium release channels, is devoted to calcium release and is juxtaposed to transverse tubule membrane. The junctional sarcoplasmic reticulum membrane consists of the junctional region of the terminal cisterna membrane. (Gene Ontology, GO_0014701)

Set type: cellular component
Association: protein-cellular component associations by integrating evidence from manual literature curation
Measurement: association by literature curation

Genes (10):
CASQ2, RYR1, ASPH, RYR2, JPH4, JPH1, JPH3, JPH2, TRDN, AKAP6
